Organism: Escherichia coli K-12
Source: iModulonDB, PRECISE 278
Method: independent component analysis of RNA-seq profiles; genes with weights of opposite sign move in opposite directions

Genes (27):
- fhuF (ferric-siderophore reductase FhuF): weight +0.241
- fhuA (ferrichrome outer membrane transporter/phage receptor): weight +0.191
- fepD (ferric enterobactin ABC transporter membrane subunit FebD): weight +0.148
- bfd (bacterioferritin-associated ferredoxin): weight +0.145
- entS (enterobactin exporter EntS): weight +0.130
- ftnA (ferritin iron storage protein): weight -0.127
- exbB (Ton complex subunit ExbB): weight +0.126
- ydhY (putative 4Fe-4S ferredoxin-like protein YdhY): weight -0.123
- feoA (Fe(2(+)) transport protein A): weight +0.123
- fepC (ferric enterobactin ABC transporter ATP binding subunit): weight +0.122
- tonB (Ton complex subunit TonB): weight +0.121
- fepG (ferric enterobactin ABC transporter membrane subunit FepG): weight +0.120
- yojI (ABC transporter family protein/microcin J25 efflux protein): weight +0.113
- fhuC (Fe(3(+)) hydroxamate ABC transporter ATP binding subunit): weight +0.112
- feoB (Fe(2(+)) transporter FeoB): weight +0.112
- exbD (Ton complex subunit ExbD): weight +0.110
- fes (ferric enterobactin esterase): weight +0.106
- ydhV (putative oxidoreductase YdhV): weight -0.099
- fhuD (Fe(3(+)) hydroxamate ABC transporter periplasmic binding protein): weight +0.096
- fecI (RNA polymerase sigma factor FecI): weight +0.096
- ybaN (DUF454 domain-containing inner membrane protein YbaN): weight +0.093
- yncE (PQQ-like domain-containing protein YncE): weight +0.093
- fepB (ferric enterobactin ABC transporter periplasmic binding protein): weight +0.091
- nrdH (glutaredoxin-like protein NrdH): weight +0.091
- gadW (DNA-binding transcriptional dual regulator GadW): weight +0.090
- preT (dihydropyrimidine dehydrogenase (NAD(+)) subunit PreT): weight -0.089
- b4490_2: weight +0.088

iModulon: Fur-2
Regulator: Fur
Function: Iron homeostasis
Category: Metal Homeostasis
